# Persistent Mullerian duct syndrome ORPHA:2856

Organism: Homo sapiens
Source: Enrichr library Orphanet Augmented 2021
Set type: genes associated with a disease
Resource: http://www.orphadata.org/

Genes (102):
SLC29A2, H2AX, CHAF1A, ZNF768, NOC2L, CDH24, SOX12, KIF18B, MACROD1, SLC25A10, TEDC2, WDR62, BRME1, UBE2S, TNNI3, CDK16, MCM7, MAPK12, TIMM44, TOMM40, MEX3A, CBX2, DNAAF5, HCN3, SIX5,
MAZ, RAD54L, POLD1, TRAP1, HROB, CDT1, GTPBP3, CEP131, CDCA5, TEAD4, ANKRD13B, ATAD3A, DUSP9, TRIM28, MNX1, FGFR4, FOXO6, DNAAF3, MTA1, TROAP, PELP1, DIPK1B, ERCC2, AMHR2, C1QL4,
ZBTB12, RECQL4, TICRR, THOP1, WFIKKN1, LMNB2, PKMYT1, PRMT1, NT5DC2, CERS1, KIF2C, TRAIP, CDC45, TMEM201, TEX19, GNG13, KREMEN2, C19orf81, RCOR2, PAK4, ADM5, ZIC2, FAM171A2, TONSL, MYBL2,
PYCR1, DYNC2I2, CDC25A, SPINDOC, PLK1, MCM2, E2F1, PKN3, CHTF18, FASN, RABL6, GEMIN8P4, POLD2, KMT5C, TUBG1, TMEM52, CTXN1, RAC3, PRR22, SCML2, AURKB, DNMT3B, LONP1, ATP2A1, AMH,
KHSRP, PCSK4
